aromatic amino acid catabolic process
Saccharomyces cerevisiae S288C, Gene Ontology annotations

The chemical reactions and pathways resulting in the breakdown of an amino acid whose structure includes an aromatic ring.

Identifier: GO:0009074
Synonyms: aromatic amino acid family breakdown; aromatic amino acid family catabolism; aromatic amino acid family degradation
Parent terms: is a aromatic amino acid metabolic process; is a carboxylic acid catabolic process
Child terms with annotated genes: L-phenylalanine catabolic process (13); L-tryptophan catabolic process (22); L-tyrosine catabolic process (10)
Aspect: biological process
Evidence codes: IMP mutant phenotype

Genes annotated directly (1):
- ARO80 (Aro80p): involved in, IMP PMID:10207060

Further genes annotated to more specific terms (23):
- ADH5 (alcohol dehydrogenase ADH5)
- ADH2 (alcohol dehydrogenase ADH2)
- HIS5 (histidinol-phosphate transaminase)
- PDC6 (indolepyruvate decarboxylase 6)
- ARO8 (bifunctional 2-aminoadipate transaminase/aromatic-amino-acid:2-oxoglutarate transaminase)
- NMA1 (nicotinamide-nucleotide adenylyltransferase NMA1)
- ARO9 (aromatic-amino-acid:2-oxoglutarate transaminase)
- ADH1 (alcohol dehydrogenase ADH1)
- NMA2 (nicotinamide-nucleotide adenylyltransferase NMA2)
- BNA5 (kynureninase)
- BNA7 (arylformamidase)
- BNA2 (dioxygenase BNA2)
- PDC1 (indolepyruvate decarboxylase 1)
- BNA1 (3-hydroxyanthranilate 3,4-dioxygenase)
- BNA6 (nicotinate-nucleotide diphosphorylase (carboxylating))
- QNS1 (glutamine-dependent NAD(+) synthetase)
- ADH4 (alcohol dehydrogenase ADH4)
- BNA3 (kynurenine--oxoglutarate transaminase)
- PDC5 (indolepyruvate decarboxylase 5)
- ADH3 (alcohol dehydrogenase ADH3)
- SFA1 (bifunctional alcohol dehydrogenase/S-(hydroxymethyl)glutathione dehydrogenase)
- ARO10 (phenylpyruvate decarboxylase ARO10)
- BNA4 (kynurenine 3-monooxygenase)
